Organism: Homo sapiens
Source: Alliance of Genome Resources disease annotations
Evidence codes: IAGP association of genotype and phenotype; IDA direct assay; IEA electronic annotation; IEP expression pattern

Associated genes (40):
- ADGRB1 (adhesion G protein-coupled receptor B1): marker, IEP PMID:23761815
- AGAP2-AS1 (AGAP2 antisense RNA 1): marker, IEP PMID:27764782
- AKT1 (AKT serine/threonine kinase 1): marker, IEP PMID:19240976
- AKT2 (AKT serine/threonine kinase 2): marker, IEP PMID:20167810
- AKT3 (AKT serine/threonine kinase 3): marker, IEP PMID:20167810
- ANXA1 (annexin A1): marker, IEP PMID:20133820
- ATRX (ATRX chromatin remodeler): marker, IEP PMID:23765250; IEP PMID:24810474
- BRAF (B-Raf proto-oncogene, serine/threonine kinase): implicated, IAGP PMID:25346165; IAGP PMID:19794125
- BRD7 (bromodomain containing 7): marker, IEP PMID:24404152
- BST2 (bone marrow stromal cell antigen 2): marker, IEP PMID:21565182
- CADM2 (cell adhesion molecule 2): implicated, IDA PMID:30816549
- CAMK2G (calcium/calmodulin dependent protein kinase II gamma): marker, IEP PMID:12937144
- CCND1 (cyclin D1): marker, IEP PMID:10419598
- DOK2 (docking protein 2): marker, IEP PMID:27975172
- FUBP1 (far upstream element binding protein 1): marker, IEP PMID:32481602
- GSTM1 (glutathione S-transferase mu 1): implicated, IAGP PMID:12241105
- GSTP1 (glutathione S-transferase pi 1): implicated, IAGP PMID:12241105
- HRAS (HRas proto-oncogene, GTPase): implicated via orthology, IEA based on Hras (Mmu)
- IL16 (interleukin 16): marker, IEP PMID:17221335
- KRAS (KRas proto-oncogene, GTPase): implicated, IAGP PMID:16247081
- LINC01198 (long independently transcribed non-coding RNA 1198): marker, IEP PMID:27764782
- MAP2K3 (mitogen-activated protein kinase kinase 3): marker, IEP PMID:17406030
- MIR155HG (MIR155 host gene): marker, IEP PMID:27764782
- MMP1 (matrix metallopeptidase 1): implicated, IAGP PMID:17502998
- MRE11 (MRE11 double strand break repair nuclease): marker, IEP PMID:17034947
- NEDD8 (NEDD8 ubiquitin like modifier): marker, IEP PMID:12533840
- NF1 (neurofibromin 1): marker, IEP PMID:10931370
- PCMT1 (protein-L-isoaspartate (D-aspartate) O-methyltransferase): marker, IEP PMID:15857672
- SLC7A5 (solute carrier family 7 member 5): marker, IEP PMID:16496379
- TPT1-AS1 (TPT1 antisense RNA 1): marker, IEP PMID:27764782
- TUBB (tubulin beta class I): implicated via orthology, IEA based on TUB2 (Sce)
- TUBB1 (tubulin beta 1 class VI): implicated via orthology, IEA based on TUB2 (Sce)
- TUBB2A (tubulin beta 2A class IIa): implicated via orthology, IEA based on TUB2 (Sce)
- TUBB2B (tubulin beta 2B class IIb): implicated via orthology, IEA based on TUB2 (Sce)
- TUBB3 (tubulin beta 3 class III): implicated via orthology, IEA based on TUB2 (Sce)
- TUBB4A (tubulin beta 4A class IVa): implicated via orthology, IEA based on TUB2 (Sce)
- TUBB4B (tubulin beta 4B class IVb): implicated via orthology, IEA based on TUB2 (Sce)
- TUBB6 (tubulin beta 6 class V): implicated via orthology, IEA based on TUB2 (Sce)
- TUBB8 (tubulin beta 8 class VIII): implicated via orthology, IEA based on TUB2 (Sce)
- TUBB8B (tubulin beta 8B): implicated via orthology, IEA based on TUB2 (Sce)

Further genes annotated to more specific terms (127):
MGMT, FLT3LG, RB1, ALK, CHI3L1, PTPRB, NCAM1, SERPING1, HIF1A, CHAF1A, SNRPE, IFNG, KDM1B, PIK3R1, MIR542, KCNC2, MMP9, GAS7, MMP7, ACTR3, ADGRL4, LTK, TNC, TP53, TSC2,
DDX3Y, CBX7, BECN1, ASPM, STAT5A, MIR139, ENPP1, ARRB2, MYCN, CBX6, CBX8, EEF2, USP27X, CTSH, LRRC32, L1CAM, CPE, NDRG4, SERPINF1, SCNN1A, CDKN2A, USP51, IGF1R, PTCH1, PDGFRB,
NSD1, BRCA2, GSTT1, DMBT1, PTGS1, MIR518B, NRAS, STAT3, IFNB1, PTGS2, CTSB, MTFP1, POLE, CHAF1B, LIN28B, HEATR1, CD55, ELP1, PIK3CB, LLGL1, BAG3, PHOX2B, PIK3CD, E2F1, PECAM1,
PRAME, ALOX5AP, CTNNB1, NTRK1, NFKBIA, MIR21, PDPN, MIR31, ARID1B, MAPK1, PDGFB, NME1, IDH1, PGF, KIF1B, CDK6, MTR, MDM2, MMP2, KDR, MAP2K2, EZH2, MAP1LC3A, FAS, RTEL1,
CDK4, FXN, USP22, LBP, PTCH2, SNCG, RPL35A, PTN, SMO, DDX3X, SUFU, CPEB1, FABP7, ARID1A, LZTR1, KDM4B, KDM4C, EGF, RPL5, APC, MIR663A, GPR161, XRCC1, LLGL2, NKAIN2,
PDGFRA, NODAL

Disease: malignant astrocytoma
A malignant glioma that is has material basis in astrocyte cells, a type of star-shaped glial cell, located in the brain and spinal cord.
Identifier: DOID:3069
Synonyms: astrocytic glioma; astrocytic gliomas; astrocytic tumor; astrocytoma; astrocytoma, no ICD-O subtype; astrocytomas
Parent terms: is a high grade glioma; is a cerebrum cancer
Child terms with annotated genes: melanoma and neural system tumor syndrome (1); glioblastoma (84); anaplastic astrocytoma (2); childhood astrocytic tumor (1); pilocytic astrocytoma (1); fibrillary astrocytoma (1); astroblastoma (59)
